# response to amino acid

Organism: Homo sapiens
Source: Harmonizome dataset GO Biological Process Annotations 2023
Set type: biological process
Association: gene-biological process associations from curated gene annotations
Measurement: association by literature curation

Any process that results in a change in state or activity of a cell or an organism (in terms of movement, secretion, enzyme production, gene expression, etc.) as a result of an amino acid stimulus. An amino acid is a carboxylic acids containing one or more amino groups. (Gene Ontology, GO_0043200)

Genes (31):
CAPN2 CPEB1 CPEB3 CPEB4 GLRA1 GLRA2 GLRA3 GPRC6A GRIN1 IPO5 LAMTOR1 LAMTOR2 LAMTOR3 LAMTOR4 LAMTOR5 LARS1 MEAK7 MTOR NEURL1 NSMF RPTOR RRAGA RRAGB RRAGC RRAGD
SESN2 SH3BP4 SLC38A9 SPAAR TMBIM6 XBP1

Link: http://amigo.geneontology.org/amigo/term/GO_0043200
